Organism: Bos taurus
Source: Gene Ontology annotations
Aspect: molecular function
Evidence codes: IBA biological aspect of ancestor; IEA electronic annotation; ISS sequence or structural similarity

Genes annotated directly (1):
- DNTT: enables, IEA; ISS; IBA

GO term: DNA nucleotidylexotransferase activity
Catalysis of the reaction: deoxynucleoside triphosphate + DNA(n) = diphosphate + DNA(n+1); template-independent extension of the 3'-end of a DNA strand by one nucleotide at a time.
Identifier: GO:0003912
Parent terms: is a DNA polymerase activity
